ZNF525 (Homo sapiens): relations recorded in curated interaction databases

ZNF525 interacts with CUL4A (IntAct/BioGRID) [PMID 21145461]; CUL5 (IntAct/BioGRID) [PMID 21145461]; RNF4 (BioGRID) [PMID 29180619].